Disease: cataract 18
Species: Mus musculus
Database: Alliance of Genome Resources disease annotations
Description: A cataract that has material basis in homozygous mutation in the FYCO1 gene on chromosome 3p21.3.
Identifier: DOID:0110238
Synonyms: autosomal recessive congenital cataract 2; cataract 18 autosomal recessive; CATC2; CTRCT18; FYCO1-RELATED CONDITION
Parent terms: is a autosomal recessive disease; is a cataract
Evidence codes: IEA electronic annotation

Associated genes (1):
- Fyco1 (FYVE and coiled-coil domain containing 1): implicated via orthology, IEA based on FYCO1 (Hsa)
